# adult heart ventral longitudinal muscle cell

Organism: Drosophila melanogaster
Source: FlyBase phenotype annotations (phenotypic class, or the anatomical structure affected)

Muscle cell of the longitudinal muscle of the adult heart that spreads over the outer layer of the ventral side of this organ.

Genes whose perturbation gives this phenotype (1):
- eas (easily shocked): eas<2> PMID:21245170

Identifier: FBbt:00003550
Synonyms: ventral adult heart longitudinal muscle
Parent terms: is a adult longitudinal muscle cell; is a adult heart muscle cell
